Organism: Homo sapiens
Source: ChEA3 tissue library, fibroblast
Content: genes co-expressed with the factor in samples of this tissue

Co-expressed genes (300):
SLC34A3, KIF1C, CROCC2, IMPDH1P4, OR2L6P, GKN2, RP1-37N7.5, RP11-1H8.6, RP11-498M14.1, INS, RP4-560B9.5, OR52E1, ARL2BPP3, GCG, IGKV1D-43, MTCO1P35, IGLV4-69, OR11H6, OR2A4, XPO6P1, AC009263.2, CTLA4, AC002310.10, AC127070.1, RP11-298C3.2,
AKAP17A, ATP5F1AP7, RP5-837J1.1, RPS10P3, FOLH1B, REXO1L6P, ELOBP1, RP11-632C17__A.1, DASS-23B5.1, NCOR1P1, AC115617.2, FOXB2, CAPN8, IGLC1, RPL7P17, FAM53B, SERTM1, IGHV3-33, MUC5AC, CH17-39B16.5, NSFP1, RP11-17M15.2, RP11-120J4.1, CSTF2T, FOLH1,
ACTG1P19, ADAMTS20, CSK, SSX7, RP11-438J1.1, AC129492.1, SH3PXD2A, CAMSAP1, NDUFV1, LRRC77P, GPD1L, ESRRA, DEF6, EIF3F, NCDN, RPL23AP46, TRAK2, AC108039.1, MRPS5, SCO2, HDAC11, ANKRD23, LZTS2, ZNF580, SKOR2,
LRRC63, TBC1D9B, SRGAP2D, ZNF774, RP11-182J1.11, MTCYBP2, ZNF142, RP13-483F6.2, KLHL32, CRCP, CDIN1, ARHGEF18, NDST4, SCAMP1, BNIP3P1, TMEM89, IGHM, MAGEB3, RP11-241J12.1, RPL29P11, CHD3, ZSWIM9, C22orf46P, CENPB, HBD,
RP11-257K9.8, ST13P4, ZNF282, VPS18, DUS3L, SIAH1, CTD-2651B20.4, RPL34P27, PIWIL2, TREML3P, RNPEPL1, C3orf18, CTD-2014N11.1, DNAJC27, LRRC45, TMED5, CYP11A1, LRRC43, HDLBP, ASB6, RP11-313E19.1, LINC02693, FXR2, AL021546.6, RP11-644F5.17,
PHC2, CYCSP30, RP11-804M7.2, MTND3P2, CD160, SCN4A, LRRC41, OR2F2, SLC9A6, AC090804.1, PHLDA3, RPL9P28, CYCSP10, AJM1, THAP11, PTPN23, ZNF629, POLG, DVL2, TRBV26OR9-2, VAC14, TAPT1, ZBTB45, SEMA5A, USP35,
ZNF239, RP11-177A2.5, DVL1, IKBKB, U82695.9, MTRNR2L5, FZR1, ABHD17A, RPUSD2, CUL9, WDR4, TIMCCP1, RELA, BCL7A, CTD-3138B18.4, DBNL, RP13-150K15.1, RPSAP12, RNF10, RNF25, TBC1D10B, PIGFP2, ARSI, GVINP1, RBM15B,
ARL2BPP1, PPP1R9B, ARHGAP31, HGS, LRRC37A4P, EVA1B, ABHD8, RP11-710E1.1, EEF1B2P6, HSD17B1, ISOC2, ZNF598, ZNF777, SBF1, SLK, VN1R82P, NIT1, FOXO4, MINK1, AP5Z1, FOSL2, C5orf47, RPL7AP10, RP11-627K11.1, RP11-345J4.3,
NMT1, TOLLIP, RPL5P9, SLC4A1APP1, TAOK2, RP11-113A11.1, FCGBP, PPP6R2, GPX6, TIMM29, MAP3K11, CORO1B, PHRF1, ZBTB17, C8orf58, ZNF646, ZZEF1, GPSM1, SLFN11, GRK2, GTF2IRD2B, RP11-777B9.5, MAZ, GBF1, PPP1R12BP2,
IRF2BP1, FRMPD4, RNY4P13, IGLC3, COX7CP1, PPP1R3F, RP11-757C15.4, TUBGCP2, FKBP8, CD300E, MAP2K2, AC007192.4, MAST2, RP4-791C19.1, KLHL21, RPSAP46, IQCE, BCRP2, ALKBH5, SCYL1, RP11-224O19.5, MELTF, RP11-529G21.3, RNF40, EIF5P1,
ANKRD13B, MIB2, ERVMER34-1, FAM216B, PCYOX1, ZNF667, FNDC4, AP5B1, PPM1F, GNL1, STX5, NDUFS1, VOPP1, ENGASE, NFKBIL1, MFAP3L, LRP3, PEX5, FGD1, HPS6, UBL4A, RP1-130L23.1, FBXO17, BRF1, SIL1,
BEGAIN, SKIC2, SLITRK3, SGSM2, RNF187, USF2, ZFYVE1, MAP3K10, AMFR, ZSWIM8, SLC2A4RG, DDX23, USP20, DDB1, LZTR1, ZNF528, KATNIP, KIF7, TRAPPC10, SIK2, ZNF530, AP1B1, GDF11, PIP4K2B, ZDHHC3

Transcription factor: ZNF324 (zinc finger protein 324)
